Organism: Caenorhabditis elegans
Source: Gene Ontology annotations
Aspect: biological process
Evidence codes: IGI genetic interaction; IMP mutant phenotype

Genes annotated directly (3):
- hlh-1 (Myoblast determination protein 1 homolog): acts upstream of or within, IGI with hnd-1 PMID:15892873; IGI with unc-120 PMID:15892873; IGI with unc-120 PMID:17142668
- unc-120 (Serum response factor homolog): acts upstream of or within, IGI with hlh-1 PMID:15892873; IGI with hnd-1 PMID:15892873; IGI with hlh-1 PMID:17142668; IMP PMID:17142668
- hnd-1 (Hand transcription factor 1): acts upstream of or within, IGI with hlh-1 PMID:15892873; IGI with unc-120 PMID:15892873

Further genes annotated to more specific terms (12):
- unc-15 (Paramyosin)
- pat-6 (Paralyzed arrest at two-fold protein 6)
- unc-89 (Muscle M-line assembly protein unc-89)
- unc-97 (LIM domain-containing protein unc-97)
- pat-2 (Integrin alpha pat-2)
- cpna-1 (Copine family protein 1)
- clp-1 (Calpain clp-1)
- pat-4 (Integrin-linked protein kinase homolog pat-4)
- unc-112 (Protein unc-112)
- pat-3 (Integrin beta pat-3)
- unc-22 (Twitchin;non-specific serine/threonine protein kinase)
- unc-52 (Basement membrane proteoglycan;Basement membrane-specific heparan sulfate proteoglycan core protein;Ig-like domain-containing protein)

GO term: positive regulation of muscle cell differentiation
Any process that activates or increases the frequency, rate or extent of muscle cell differentiation.
Identifier: GO:0051149
Synonyms: up regulation of muscle cell differentiation; up-regulation of muscle cell differentiation; upregulation of muscle cell differentiation
Parent terms: is a positive regulation of cell differentiation; is a regulation of muscle cell differentiation
Regulates: positively regulates muscle cell differentiation
Child terms with annotated genes: positive regulation of striated muscle cell differentiation (12)
